achromatopsia 3
Rattus norvegicus, Rat Genome Database disease ontology annotations

An achromatopsia that has material basis in homozygous or compound heterozygous mutation in the CNGB3 gene on chromosome 8q2.

Identifier: DOID:0110008
Synonyms: ACHM1; ACHM 3; ACHM3; Achromatopsia (cone degeneration, hemeralopia); Achromatopsia with myopia; CNGB3-RELATED DISORDER
Parent terms: is a autosomal recessive disease; is a achromatopsia
Evidence codes: ISO sequence orthology; ISS sequence or structural similarity

Genes annotated directly (1):
- Cngb3 (cyclic nucleotide gated channel subunit beta 3): ISO from CTD; ISO from OMIM; ISO from ClinVar PMID:10888875; 1 more
